brain vascular congestion
Mus musculus, Mouse Genome Informatics, Mammalian Phenotype annotations of single-gene genotypes

obstruction of the normal flux of blood within the blood vessel network of the brain

Identifier: MP:0010022
Synonyms: congested brain vasculature
Parent terms: is a blood vessel congestion; is a abnormal brain vasculature morphology

Genes whose perturbation gives this phenotype (3):
- Flvcr2 (feline leukemia virus subgroup C cellular receptor 2): Flvcr2<tm1.2Tda>/Flvcr2<tm1.2Tda> PMID:32369453
- Clec1b (C-type lectin domain family 1, member b): Clec1b<tm1Lex>/Clec1b<tm1Lex> PMID:20562862
- Pros1 (protein S (alpha)): Pros1<tm1.2Grl>/Pros1<tm1.2Grl> PMID:19729839
